SCRT2 human tf ARCHS4 coexpression
Homo sapiens, Enrichr library ARCHS4 TFs Coexp

Set type: genes whose expression correlates most with the named gene across public RNA-seq samples
Resource: http://amp.pharm.mssm.edu/archs4

Genes (299):
NSD3 SIAH3 LINGO1 RNF214 CEP126 CELSR3 RCCD1 KCTD8 TENM3 BICDL1 SYT15 CAMSAP3 RBFOX2 TMEM35A SHISA7 CATSPERG NUTM2HP F8A1 LPAR2 MYO18A TAFA5 SMIM45 ARK2C TAGLN3 HNRNPA1P40
SBK1 CARMIL3 HOXB8 MAB21L3 ANKRD36 TTC3 H2AZ2 GALNT9 HMGN1P15 TTC3P1 BCLAF1 GRIN2D ARHGAP33 MARCHF9 PCBP4 RP11-638L3.4 TERF2IP GRIK1 PAK3 TUBA1A RP11-345K20.2 NYAP1 LRCH3 CRMP1 TMEM121
GFOD2 TAF3 MUS81 GPR173 BCLAF1P2 TSG101 FAHD2A TUBB2B JPH4 CHAMP1 MB21D2 DLGAP4 REEP2 HDAC6 IRAK1BP1 CELF3 HMGB1P35 ADPRM RPS18P9 PCDHB2 PTPRD AL132640.1 PPP1R3G NSG2 NACAD
IGLON5 MARCKSL1 SAMM50 MEX3A NLGN2 AC007386.3 PHF14 CNTFR UCHL1 DNAAF9 CTD-2501B8.1 SRRM3 FAM32A GPC2 PRMT8 RP11-347H15.5 ZSCAN18 FYTTD1 ACBD6 LMTK3 STMN4 FRMPD4 TENM2 DPYSL4 CHML
PRR36 STXBP5L AC005522.6 EPB41L1 CTD-2521M24.4 PLXNA2 PID1 CEP170 ZMAT4 RBM28 SLIT1 CNIH2 NVL COA3 PGBD5 ADAM20P1 LYRM9 NKAIN1 MED1 ZNF653 ZNF777 AUTS2 ATP9A DNAAF4 FAM171A2
BRD10 RRP36 ZNF608 EPHB1 ZNF510 MBD5 SEMA5B IRX1 PLPPR2 ZDHHC14 ANO8 ROBO3 YPEL5P2 KCNE1 TMPRSS5 SETBP1 KIF21B MAST1 NPIPA1 CAMSAP1 GDPD1 ZNF497 RP11-73E6.2 LRTM2 MTND1P15
SHF KLC1 NCAM1 NPTXR HSPE1P13 RP11-556O9.3 SYNGAP1 RP11-147I11.1 UNCX GOLGA2P10 RP5-878I13.1 IGSF3 ROBO2 LHX1 CACNB3 AC004129.9 RP11-656G20.1 RP11-619A10.1 AC007906.1 RPL31P12 ZEB2P1 RAB11FIP3 GRIA2 SREK1 BRSK2
MYT1 HERC2P5 RP11-430L17.1 GNG3 GNAO1 MATCAP1 GRM5 LY6H MAGED4B GNG4 RP11-435I10.4 ADARB2 GDAP1L1 DNAJC21 RP11-177B4.1 PLPPR3 RP3-403A15.5 SPSB4 MAP6 SEZ6L2 RPL7P32 MLH3 RP4-657E11.10 SLITRK1 DNER
MAPT ZCCHC12 DRAXIN ELAVL3 SCN3B DCAF11 GNRHR2 RP11-492I2.1 GRIN3A NFASC POU3F3 KIF5C TTC9B B4GALNT4 CHMP1A CCDC107 APC2 BNIP3P1 KIF3C RP11-487E1.2 BAZ2B CLIP3 NCAN FZD3 SHISA8
ARIH1 MAP1B DISP3 KRT42P CATSPERD PTPN5 PRRC2C TMEM121B PTMAP5 MN1 DPYSL3 INA MUM1 AC024937.4 MED17 SS18L1 HOXB5 ZNF618 APBA2 ZFTA MTND3P25 CDK5R1 CTD-2550O8.7 AC079922.2 NUDT6
GDI1 PAK5 GRIK5 KCNH8 AP2A2 AP4E1 PDS5A ZFHX2 HMGB1P11 PHF21B ZNF578 CDH18 ATP6V1G2 ATAT1 SKOR1 ISLR2 DHRS7B SEPTIN3 SOX11 COX20 CELF5 FAM156A PSD2 DPF1 SAMD14
DPYSL5 VEZF1P1 RP11-347C12.1 ESRRG MPHOSPH8 CAMK4 AIMP1P1 GPR153 POU2F2 NHLH2 PAK1 BMS1P4 FIGN SNTG1 MCRIP1 CASTOR3P DCLK2 NUP42 TRIM46 PLXNA3 RNFT2 SRGAP3 CASD1 TUBB3
